Organism: Candidozyma auris
Source: Gene Ontology annotations
Aspect: cellular component
Evidence codes: IEA electronic annotation

Genes annotated directly (1):
- CJI97_004474: part of, IEA

Further genes annotated to more specific terms (17):
B9J08_000518, B9J08_002191, B9J08_002206, B9J08_003069, B9J08_003147, B9J08_004196, B9J08_005244, CJI97_000520, CJI97_000618, CJI97_001576, CJI97_001591, CJI97_002093, CJI97_003141, CJI97_003219, CJI97_004260, CJI97_005326, CJI97_005366

GO term: clathrin coat
A membrane coat found on coated pits and some coated vesicles; consists of polymerized clathrin triskelions, each comprising three clathrin heavy chains and three clathrin light chains, linked to the membrane via one of the AP adaptor complexes.
Identifier: GO:0030118
Synonyms: clathrin cage
Parent terms: is a membrane coat
Child terms with annotated genes: clathrin vesicle coat (4); clathrin adaptor complex (13); clathrin coat of coated pit (4); clathrin complex (1)
